microRNA set: Carcinoma, Ovarian, Serous
Species: Homo sapiens
Database: miEAA, HMDD precursor

microRNAs (15):
hsa-let-7b hsa-mir-106a hsa-mir-1236 hsa-mir-1246 hsa-mir-182 hsa-mir-21 hsa-mir-223 hsa-mir-29a hsa-mir-30a hsa-mir-30e hsa-mir-483 hsa-mir-505 hsa-mir-508 hsa-mir-509-1 hsa-mir-510
